actin filament bundle
Gallus gallus, Gene Ontology annotations

An assembly of actin filaments that are on the same axis but may be oriented with the same or opposite polarities and may be packed with different levels of tightness.

Identifier: GO:0032432
Parent terms: is a cellular anatomical structure; part of actin cytoskeleton
Child terms with annotated genes: contractile actin filament bundle (54)
Aspect: cellular component
Evidence codes: IBA biological aspect of ancestor; IEA electronic annotation; ISS sequence or structural similarity

Genes annotated directly (4):
- MICALL2 (MICAL like 2): located in, IEA
- VIL1 (villin 1): located in, IEA; ISS
- DIAPH3 (diaphanous related formin 3): is active in, IEA
- RFLNA (refilin A): is active in, IBA | located in, IEA

Genes annotated directly: is active in, IBA (4):
MARCKS, PLS1, PLS3, RFLNB

Further genes annotated to more specific terms (53):
A0A8V0Y055 ABLIM1 ABLIM3 ACTA1 ACTN1 AFAP1 BLOC1S6 CALD1 CNN2 CORO1B CSRP1 DCTN4 DIXDC1 DST EVL FAM107A FBLIM1 FERMT2 FHL3 FHOD1 GAS2L2 LDB3 LIMA1 LPP LUZP1
MESDC1 MST1R MYH10 MYH9 MYL12B MYL9 MYLK NEBL PALLD PDLIM3 PDLIM4 PDLIM5 PDLIM7 PGM5 PPP1R12A PXN SEPTIN7 SEPTIN9 SH2B1 SYNPO SYNPO2 TBX5 TEK TPM4 VANGL2
VCL XIRP1 ZYX
